negative regulation of vascular permeability
Rattus norvegicus, Gene Ontology annotations

Any process that reduces the extent to which blood vessels can be pervaded by fluid.

Identifier: GO:0043116
Synonyms: down regulation of vascular permeability; down-regulation of vascular permeability; downregulation of vascular permeability
Parent terms: is a regulation of vascular permeability
Child terms with annotated genes: negative regulation of transport across blood-brain barrier (1); negative regulation of blood-brain barrier permeability (4)
Aspect: biological process
Evidence codes: IEA electronic annotation; IEP expression pattern; IMP mutant phenotype; ISO sequence orthology; ISS sequence or structural similarity

Genes annotated directly (10):
- Adora2a (adenosine A2a receptor): involved in, IMP PMID:16815983
- Akap12 (A-kinase anchoring protein 12): involved in, IMP PMID:20454828
- Angpt1 (angiopoietin 1): acts upstream of or within, ISO | involved in, ISO
- Arhgap35 (Rho GTPase activating protein 35): acts upstream of or within, ISO
- Ceacam1 (CEA cell adhesion molecule 1): involved in, ISS; ISO
- Nos3 (nitric oxide synthase 3): involved in, IMP PMID:41714891
- Nr3c1 (nuclear receptor subfamily 3, group C, member 1): involved in, IMP PMID:7648494
- Pde2a (phosphodiesterase 2A): involved in, ISS; ISO
- Ramp2 (receptor activity modifying protein 2): involved in, ISS; ISO
- Tjp1 (tight junction protein 1): involved in, IEP PMID:20137299

Genes annotated directly: involved in, IEA; ISO (5):
Cldn5, Ddah1, Fermt2, Pde3a, Ptprj

Genes annotated directly: involved in, ISO (4):
- Slit2 (slit guidance ligand 2)
- Amot (angiomotin)
- Mir23a (microRNA 23a)
- Adm (adrenomedullin)

Further genes annotated to more specific terms (5):
Abcc8, Apoe, Ifnb1, Sh3gl2, Vegfa
